Organism: Homo sapiens
Source: DisGeNET, curated associations
Class: Congenital Abnormality

Associated genes (6):
- PAFAH1B1 (platelet activating factor acetylhydrolase 1b regulatory subunit 1): score 0.70; CTD; 0 papers
- NDE1 (nudE neurodevelopment protein 1): score 0.42; CTD; 0 papers
- MACF1 (microtubule actin crosslinking factor 1): score 0.41; GENOMICS_ENGLAND; 2 papers
- TMTC3 (transmembrane O-mannosyltransferase targeting cadherins 3): score 0.40; CTD; 0 papers
- CTNNA2 (catenin alpha 2): score 0.31; CTD; 1 papers
- LAMB1 (laminin subunit beta 1): score 0.30; CTD; 0 papers

Disease: Lissencephaly
UMLS: C0266463
